Disease: X-linked intellectual developmental disorder 108
Species: Drosophila melanogaster
Database: Alliance of Genome Resources disease annotations
Description: A syndromic X-linked intellectual disability characterized by global developmental delay, delayed walking, and poor speech acquisition that has material basis in hemizygous mutation in the SLC9A7 gene on chromosome Xp11.3.
Identifier: DOID:0111844
Synonyms: MRX108; XLID108; X-linked mental retardation 108
Parent terms: is a syndromic X-linked intellectual disability; is a X-linked recessive disease
Evidence codes: IEA electronic annotation

Associated genes (1):
- Nhe3 (Na[+]/H[+] hydrogen exchanger 3): implicated via orthology, IEA based on SLC9A7 (Hsa)
